# MP_DECREASED_CRANIUM_HEIGHT

Organism: Mus musculus
Source: MSigDB 2026.2.Mm, Mammalian Phenotype Ontology

decrease in the rostral-caudal distance between the cranial base and the upper domelike portion of the skull

Members (33):
Pfas, Hmga2, Abl1, Fgfr2, Raf1, Lztr1, Mmp14, Tbx15, Hnrnph2, Sumf1, Rpl38, Ids, Hspg2, Phex, Tnfsf11, Crkl, Adamtsl2, Sostdc1, Nppc, Ddr2, Mir140, Asap1, Efnb1, Sos1, Fgfr3,
Axin2, Ptpn11, Sh3pxd2b, Chuk, Bmp5, Adamts17, Papss2, Lmna

Exact source: MP:0008525
